Organism: Canis lupus familiaris
Source: Gene Ontology annotations
Aspect: biological process
Evidence codes: IEA electronic annotation

Genes annotated directly (1):
- WNT5A (Wnt family member 5A): involved in, IEA

Further genes annotated to more specific terms (2):
NFIB BMP4

GO term: negative regulation of mesenchymal cell proliferation
Any process that decreases the frequency, rate or extent of mesenchymal cell proliferation. A mesenchymal cell is a cell that normally gives rise to other cells that are organized as three-dimensional masses, rather than sheets.
Identifier: GO:0072201
Parent terms: is a negative regulation of cell population proliferation; is a regulation of mesenchymal cell proliferation
Regulates: negatively regulates mesenchymal cell proliferation
Child terms with annotated genes: negative regulation of mesenchymal cell proliferation involved in ureter development (1); negative regulation of mesenchymal cell proliferation involved in lung development (1)
